# forebrain neuron development

Organism: Canis lupus familiaris
Source: Gene Ontology annotations
Aspect: biological process
Evidence codes: IBA biological aspect of ancestor; IEA electronic annotation; ISS sequence or structural similarity

The process whose specific outcome is the progression of a neuron that resides in the forebrain, from its initial commitment to its fate, to the fully functional differentiated cell.

Genes annotated directly (3):
- LHX6 (LIM homeobox 6): involved in, IEA
- LHX8 (LIM homeobox 8): involved in, IBA; IEA
- RAPGEF2 (Rap guanine nucleotide exchange factor 2): involved in, ISS

Further genes annotated to more specific terms (7):
OGDH, SEMA3E, PLXNA1, NRP2, UQCRQ, NDNF, ZMIZ1

Identifier: GO:0021884
Parent terms: is a central nervous system neuron development; part of forebrain neuron differentiation
Child terms with annotated genes: pyramidal neuron development (3); hypothalamus gonadotrophin-releasing hormone neuron development (4)
